# menopause

Organism: Homo sapiens
Source: Harmonizome dataset GAD Gene-Disease Associations
Association: gene-disease associations curated from genetic association studies
Measurement: genetic association by data aggregation from genome-wide association and other genetic association studies

Genes (44):
ABCB1, F2, SLC44A4, ALOX12, PRIM1, KPNA3, FNDC4, HELQ, ADGRA2, BANP, APOE, POLG, AGT, MIDEAS, SLC35F3, THSD4, ASH2L, MCM8, AGBL1, UIMC1, COMT, TMEM150B, LRRN4, CYP1A1, RNF44,
BRSK1, CYP17A1, GALNT13, SRD5A2, TLK1, SYCP2L, F5, NOS3, SERPINE1, TDRD3, PRRC2A, SARDH, GNG4, DYNC1H1, RHBDL2, CYP19A1, EXO1, NLRP11, CYP1B1
